Organism: Homo sapiens
Source: Probes & Drugs

Targets (7):
- GRIN1 (glutamate ionotropic receptor NMDA type subunit 1): biochemical pActivity 4.26
- GRIN2A (glutamate ionotropic receptor NMDA type subunit 2A): biochemical pActivity 4.26
- GRIN2B (glutamate ionotropic receptor NMDA type subunit 2B): biochemical pActivity 4.26
- GRIN2C (glutamate ionotropic receptor NMDA type subunit 2C): biochemical pActivity 4.26
- GRIN2D (glutamate ionotropic receptor NMDA type subunit 2D): biochemical pActivity 4.26
- GRIN3A (glutamate ionotropic receptor NMDA type subunit 3A): biochemical pActivity 4.26
- GRIN3B (glutamate ionotropic receptor NMDA type subunit 3B): biochemical pActivity 4.26

Compound: (R)-Norketamine (hydrochloride)
